Organism: Homo sapiens
Source: ChEA3 tissue library, colon
Content: genes co-expressed with the factor in samples of this tissue

Co-expressed genes (300):
TRIM71 NAALAD2 PRODH IGF2BP1 SOAT2 SYCP2 LGSN LIN28B QPRT SLC7A7 CPN1 CYMP GNRH2 GPC3 LRP2 KARS1P2 F7 SLC2A14 ERP27 F10 TTR PHYHIPL HAVCR1 SULT1E1 MARCHF11
SLC22A9 SALL4 CHST9 AHSG RP11-78F17.3 DNMT3L LIPC OXT GSTA7P TMEM207 STK31 RP3-407E4.2 TMPRSS6 PRTG TYRO3 SLC29A4 AKR1D1 DGAT2 CLDN1 LGALS14 APOM SOHLH1 HSD17B14 FADS6 CTB-23I7.1
SMLR1 GLDC PLA2G12B TFEC AC018641.7 PHEX CYP2W1 PGBD5 ARID3B RHEBP2 APELA CNTNAP2 HSD3B1 SMC1B PRSS35 PKHD1 CTSLP2 GSTA2 UPK1B SLCO4C1 XAGE2 AS3MT PCDHGA10 GPC5 BANF1P2
FAM217B UBE2V2P1 HIC2 VTN AC007325.2 SHOX ST3GAL2 PRAMEF7 VN1R48P PAGE4 RGN HPN PNPLA1 AFP PLAGL2 MORN3 FBXO2 NEUROD1 C12orf56 XAGE3 IL1RAP USP32P1 SYT14 UNC93A SLC19A3
DNMT3A WDR59 UNC13C KCNJ15 ZNF268 LINC01556 SERPINA10 FKBP9P1 TMEM41A RHBG AIG1 CFAP68 RNF168 TMPRSS13 SELENOV SLC25A48 SPTLC3 LAMA1 ATAD3C SLC4A8 SHANK2 PDZD7 RP11-815D16.1 AP000647.3 GBP1P1
FBXO17 P3H1 GRHL1 RP11-484L7.1 CYP7A1 ORAI2 RP5-994D16.11 PLD5 CREG2 SHLD2P1 ARHGAP28 FADS3 SERPINA4 PCYT1B FGG CES1 SLC16A10 RBM22P2 NABP1 RP11-217O12.1 CACNA1A LCN12 RP11-38O23.4 KAT7 PPM1K
LRRC69 AGT B3GAT1 SLC7A2 CNR2 CCDC170 RCN2 TMEM40 DCDC2 RP11-676B18.2 ZNF419 VWCE APOA1 MED28 VN1R51P RP11-266I3.1 RAB12 PON3 RP11-451G4.2 AP1M1 LMOD3 BTN1A1 BTBD7P1 IL5RA RP11-24B13.2
GYG2 TMEM97 TCAM1P GFI1B CCDC144A CLCN5 OCA2 CLDN19 WIPF3 AC104131.1 RILPL1 RP11-589B3.7 CHRNB4 GLB1L3 LCMT2 DRAXIN SOX11 PSPN RP11-358L22.2 FUT9 APOOL RP1-217P22.2 KCNJ16 FREM2 ZNF329
RHEBP1 DPY19L3 SLITRK5 PHACTR3 BSND ZFP42 SLC26A9 SPRED3 ASB15 TMEM105 SCN3B RAB29 NIM1K TCTN2 KIN ITIH2 AP006285.1 AP006285.2 SLC4A5 ABRAXAS1 CIMAP3 GRIK4 KLHL7 PLEKHA5 GREB1L
VNN3P LIN52 EPO AVP OIT3 HEPACAM OFCC1 NR6A1 ZNF716 VSTM2B MOBP RPSAP48 CACNG8 TBX4 AP003068.18 ZSCAN2 RP11-219A15.1 ERICH4 RSKR PNPLA3 TTC16 TRPM8 ZYG11A CA14 LETM2
SCRN2 FLVCR1 SPATA17 TBC1D7 CACNA1E CFAP206 DNAH11 TPD52L1 CGAS C4BPB CD300LD SLC2A4 BEND2 ERBB4 PRLHR GRIK2 ODAPH NKAP PINLYP BCDIN3D DNAI7 CHRNA2 CFAP221 ABCA17P LRRD1
CEP43 C2CD3 ADCY8 RP11-583F2.1 NWD1 FGF12 GPR157 PCDHB1 ANKRD18B CERS5 ASZ1 SPATA4 ZNF99 CFAP251 STKLD1 UNC45B BNIP3 RP11-520B13.8 BIRC7 CEL SCART1 MORC2 ZNF826P FAR2P1 PCDHA4

Transcription factor: ARID3A (AT-rich interaction domain 3A)
